# hypertension (part 2 of 2)

Organism: Danio rerio
Source: Alliance of Genome Resources disease annotations
Further genes annotated only to more specific terms: 345
Evidence codes: IEA electronic annotation

An artery disease characterized by chronic elevated blood pressure in the arteries.

Associated genes, continued:
- hsd3b2: implicated via orthology, IEA based on HSD3B1 (Hsa) | marker via orthology, IEA based on Hsd3b1 (Rno), Hsd3b2 (Rno)
- hspa8: marker via orthology, IEA based on HSPA8 (Hsa)
- hspd1: marker via orthology, IEA based on Hspd1 (Rno)
- hspg2: marker via orthology, IEA based on Hspg2 (Rno)
- htr1b: marker via orthology, IEA based on Htr1b (Rno)
- htr2aa: implicated via orthology, IEA based on HTR2A (Hsa)
- htr2ab (5-hydroxytryptamine receptor 2Ab): implicated via orthology, IEA based on HTR2A (Hsa)
- htra1a: implicated via orthology, IEA based on HTRA1 (Hsa)
- htra1b: implicated via orthology, IEA based on HTRA1 (Hsa)
- icam3: marker via orthology, IEA based on ICAM1 (Hsa)
- igf1: marker via orthology, IEA based on Igf1 (Rno); IEA based on IGF1 (Hsa)
- igf1ra (insulin like growth factor 1a receptor): marker via orthology, IEA based on Igf1r (Rno)
- igf1rb (insulin like growth factor 1b receptor): marker via orthology, IEA based on Igf1r (Rno)
- igfbp2a: marker via orthology, IEA based on Igfbp2 (Rno)
- igfbp2b: marker via orthology, IEA based on Igfbp2 (Rno)
- ikbkb: marker via orthology, IEA based on Ikbkb (Rno)
- il10: marker via orthology, IEA based on Il10 (Rno)
- il17a/f1: marker via orthology, IEA based on IL17A (Hsa)
- il17a/f3: marker via orthology, IEA based on IL17A (Hsa)
- il1b: marker via orthology, IEA based on IL1B (Hsa), Il1b (Rno) | implicated via orthology, IEA based on Il1b (Rno)
- il1fma: implicated via orthology, IEA based on IL1RN (Hsa); IEA based on Il1rn (Rno)
- il6: implicated via orthology, IEA based on IL6 (Hsa)
- il6r: marker via orthology, IEA based on IL6R (Hsa)
- il6st: marker via orthology, IEA based on IL6ST (Hsa)
- inppl1a: implicated via orthology, IEA based on INPPL1 (Hsa)
- ins: implicated via orthology, IEA based on Ins2 (Rno)
- insb: implicated via orthology, IEA based on Ins2 (Rno)
- invs: implicated via orthology, IEA based on INVS (Hsa)
- itga9 (integrin subunit alpha 9): implicated via orthology, IEA based on ITGA9 (Hsa)
- itgav: marker via orthology, IEA based on Itgav (Rno)
- jun: implicated via orthology, IEA based on Jun (Rno)
- kcna3a: marker via orthology, IEA based on KCNA3 (Hsa)
- kcnab1a (potassium voltage-gated channel subfamily A regulatory beta subunit 1a): marker via orthology, IEA based on Kcnab1 (Rno)
- kcnab1b: marker via orthology, IEA based on Kcnab1 (Rno)
- kcnj11: marker via orthology, IEA based on Kcnj11 (Rno)
- kcnj8: implicated via orthology, IEA based on Kcnj8 (Rno)
- kcnmb2a: implicated via orthology, IEA based on KCNMB1 (Hsa), Kcnmb1 (Rno) | marker via orthology, IEA based on Kcnmb1 (Rno)
- kcnn4: marker via orthology, IEA based on KCNN4 (Hsa)
- kcnq1.2: implicated via orthology, IEA based on Kcnq1 (Rno)
- kdr: marker via orthology, IEA based on Kdr (Rno) | implicated via orthology, IEA based on KDR (Hsa)
- kif6: implicated via orthology, IEA based on KIF6 (Hsa)
- kl (klotho): implicated via orthology, IEA based on Kl (Rno)
- lcn15: marker via orthology, IEA based on PTGDS (Hsa)
- ldha: marker via orthology, IEA based on Ldha (Rno)
- lepa: implicated via orthology, IEA based on LEP (Hsa), Lep (Rno)
- lepb (leptin b): implicated via orthology, IEA based on LEP (Hsa)
- lepr: implicated via orthology, IEA based on Lepr (Rno); IEA based on LEPR (Hsa), Lepr (Rno)
- lgals3a: marker via orthology, IEA based on Lgals3 (Rno)
- lgals3b: marker via orthology, IEA based on Lgals3 (Rno)
- lipea (lipase E, hormone sensitive type a): implicated via orthology, IEA based on LIPE (Hsa)
- lipeb (lipase E, hormone sensitive type b): implicated via orthology, IEA based on LIPE (Hsa)
- lipg: implicated via orthology, IEA based on Lipg (Rno)
- loxa (lysyl oxidase a): implicated via orthology, IEA based on LOX (Hsa), Lox (Rno)
- lpla: implicated via orthology, IEA based on LPL (Hsa)
- lrp2a: implicated via orthology, IEA based on Lrp2 (Rno)
- lta (lymphotoxin alpha (TNF superfamily, member 1)): implicated via orthology, IEA based on LTA (Hsa)
- map1lc3a: marker via orthology, IEA based on Map1lc3a (Rno)
- mapk8a (mitogen-activated protein kinase 8a): implicated via orthology, IEA based on Mapk8 (Rno)
- mapk8b: implicated via orthology, IEA based on Mapk8 (Rno)
- mfn2: marker via orthology, IEA based on Mfn2 (Rno)
- mhc2daa: implicated via orthology, IEA based on HLA-DQA1 (Hsa)
- mhc2dga: implicated via orthology, IEA based on HLA-DQA1 (Hsa)
- mif: implicated via orthology, IEA based on Mif (Rno)
- mmp2: marker via orthology, IEA based on Mmp2 (Rno) | implicated via orthology, IEA based on MMP2 (Hsa)
- mmp20a: marker via orthology, IEA based on Mmp7 (Rno)
- mmp9: implicated via orthology, IEA based on MMP9 (Hsa) | marker via orthology, IEA based on MMP9 (Hsa), Mmp9 (Rno)
- mov10a: implicated via orthology, IEA based on MOV10 (Hsa)
- mov10b.1: implicated via orthology, IEA based on MOV10 (Hsa)
- mov10b.2: implicated via orthology, IEA based on MOV10 (Hsa)
- msx2a: marker via orthology, IEA based on Msx2 (Rno)
- msx2b: marker via orthology, IEA based on Msx2 (Rno)
- mtor: implicated via orthology, IEA based on Mtor (Rno)
- mtpn: implicated via orthology, IEA based on Mtpn (Rno)
- mtr: implicated via orthology, IEA based on MTR (Hsa)
- mttp: implicated via orthology, IEA based on MTTP (Hsa)
- mybpha: implicated via orthology, IEA based on Mybph (Rno)
- mybphb: implicated via orthology, IEA based on Mybph (Rno)
- myh7l: marker via orthology, IEA based on Myh7 (Rno)
- myo6a: implicated via orthology, IEA based on Myo6 (Rno)
- myo6b: implicated via orthology, IEA based on Myo6 (Rno)
- myod1: marker via orthology, IEA based on Myod1 (Rno)
- ncf2: marker via orthology, IEA based on Ncf2 (Rno)
- nfe2l2a: marker via orthology, IEA based on Nfe2l2 (Rno)
- nfkbiab: marker via orthology, IEA based on Nfkbia (Rno)
- ngfa: marker via orthology, IEA based on Ngf (Rno)
- ngfb: marker via orthology, IEA based on Ngf (Rno)
- ngfrb: implicated via orthology, IEA based on Ngfr (Rno)
- nherf1a: marker via orthology, IEA based on Nherf1 (Rno)
- nherf1b (NHERF family PDZ scaffold protein 1b): marker via orthology, IEA based on Nherf1 (Rno)
- nos1: marker via orthology, IEA based on Nos1 (Rno)
- nos2a: marker via orthology, IEA based on Nos2 (Rno)
- nos2b: marker via orthology, IEA based on Nos2 (Rno)
- nphp3: implicated via orthology, IEA based on NPHP3 (Hsa)
- nppa: implicated via orthology, IEA based on Nppa (Mmu)
- nppb: implicated via orthology, IEA based on NPPB (Hsa)
- nppc: marker via orthology, IEA based on NPPC (Hsa) | implicated via orthology, IEA based on NPPC (Hsa)
- npr1a: implicated via orthology, IEA based on Npr1 (Rno)
- npr1b: implicated via orthology, IEA based on Npr1 (Rno)
- npr3: implicated via orthology, IEA based on NPR3 (Hsa)
- npy: marker via orthology, IEA based on Npy (Rno) | implicated via orthology, IEA based on NPY (Hsa), Npy (Rno)
- npy1r: implicated via orthology, IEA based on Npy1r (Rno)
- nqo1: implicated via orthology, IEA based on NQO1 (Hsa)
- nr2f2: implicated via orthology, IEA based on Nr2f2 (Rno)
- nr3c1: implicated via orthology, IEA based on Nr3c1 (Rno)
- nr3c2: implicated via orthology, IEA based on NR3C2 (Hsa)
- nudt1: marker via orthology, IEA based on Nudt1 (Rno)
- ogg1: implicated via orthology, IEA based on OGG1 (Hsa)
- opa1: marker via orthology, IEA based on Opa1 (Rno)
- opcml (opioid binding protein/cell adhesion molecule-like): implicated via orthology, IEA based on NTM (Hsa)
- oxt: marker via orthology, IEA based on Avp (Rno), Oxt (Rno) | implicated via orthology, IEA based on Oxt (Rno)
- oxtra: marker via orthology, IEA based on Oxtr (Rno)
- oxtrb: marker via orthology, IEA based on Oxtr (Rno)
- pappaa: marker via orthology, IEA based on PAPPA (Hsa)
- pappab: marker via orthology, IEA based on PAPPA (Hsa)
- pdgfba: marker via orthology, IEA based on Pdgfb (Rno)
- pdgfbb: marker via orthology, IEA based on Pdgfb (Rno)
- pdgfra: marker via orthology, IEA based on Pdgfra (Rno)
- pdgfrb: marker via orthology, IEA based on Pdgfrb (Rno)
- pgfa: marker via orthology, IEA based on PGF (Hsa)
- pgfb: marker via orthology, IEA based on PGF (Hsa)
- pik3r1 (phosphoinositide-3-kinase, regulatory subunit 1 (alpha)): implicated via orthology, IEA based on Pik3r1 (Rno)
- pkma: marker via orthology, IEA based on Pkm (Rno)
- pkmb: marker via orthology, IEA based on Pkm (Rno)
- plcd1a: marker via orthology, IEA based on Plcd1 (Rno)
- plcd1b: marker via orthology, IEA based on Plcd1 (Rno)
- plekha7a: implicated via orthology, IEA based on Plekha7 (Rno)
- plekha7b: implicated via orthology, IEA based on Plekha7 (Rno)
- pon1 (paraoxonase 1): implicated via orthology, IEA based on PON1 (Hsa)
- postna: marker via orthology, IEA based on Postn (Rno)
- pparaa: implicated via orthology, IEA based on Ppara (Rno)
- pparab: implicated via orthology, IEA based on Ppara (Rno)
- pparg: implicated via orthology, IEA based on PPARG (Hsa), Pparg (Rno) | marker via orthology, IEA based on Pparg (Rno)
- prkcaa: implicated via orthology, IEA based on Prkca (Rno)
- prkcab: implicated via orthology, IEA based on Prkca (Rno)
- prkcba: implicated via orthology, IEA based on Prkcb (Rno)
- prkcbb: implicated via orthology, IEA based on Prkcb (Rno)
- prkcda: marker via orthology, IEA based on PRKCD (Hsa), Prkcd (Rno) | implicated via orthology, IEA based on Prkcd (Rno)
- prkcdb: marker via orthology, IEA based on PRKCD (Hsa), Prkcd (Rno) | implicated via orthology, IEA based on Prkcd (Rno)
- prkceb: implicated via orthology, IEA based on Prkce (Rno)
- prkg1a: marker via orthology, IEA based on Prkg1 (Rno)
- prlhr2a: implicated via orthology, IEA based on PRLHR (Hsa)
- prlhr2b: implicated via orthology, IEA based on PRLHR (Hsa)
- ptgdsa: marker via orthology, IEA based on PTGDS (Hsa)
- ptgdsb.1: marker via orthology, IEA based on PTGDS (Hsa)
- ptgdsb.2: marker via orthology, IEA based on PTGDS (Hsa)
- ptgis: implicated via orthology, IEA based on PTGIS (Hsa) | marker via orthology, IEA based on Ptgis (Rno)
- ptgr1.1: marker via orthology, IEA based on Ptgr1 (Rno)
- ptgr1.2 (prostaglandin reductase 1, tandem duplicate 2): marker via orthology, IEA based on Ptgr1 (Rno)
- ptgs2a: implicated via orthology, IEA based on Ptgs2 (Rno)
- ptgs2b: implicated via orthology, IEA based on Ptgs2 (Rno)
- pth1a: marker via orthology, IEA based on PTH (Hsa)
- pth1b: marker via orthology, IEA based on PTH (Hsa)
- ptk2aa: implicated via orthology, IEA based on Ptk2 (Rno)
- ptk2ab: implicated via orthology, IEA based on Ptk2 (Rno)
- ptk2ba: implicated via orthology, IEA based on PTK2B (Hsa) | marker via orthology, IEA based on Ptk2b (Rno)
- ptk2bb (protein tyrosine kinase 2 beta, b): implicated via orthology, IEA based on PTK2B (Hsa) | marker via orthology, IEA based on Ptk2b (Rno)
- ptpn1: marker via orthology, IEA based on Ptpn1 (Rno)
- ptprc (protein tyrosine phosphatase receptor type C): marker via orthology, IEA based on Ptprc (Rno)
- ptprda: implicated via orthology, IEA based on PTPRD (Hsa)
- ptprdb: implicated via orthology, IEA based on PTPRD (Hsa)
- ptprja: implicated via orthology, IEA based on Ptprj (Rno)
- ptprjb.2: implicated via orthology, IEA based on Ptprj (Rno)
- qdpra: marker via orthology, IEA based on Qdpr (Rno)
- qdprb.1: marker via orthology, IEA based on Qdpr (Rno)
- qdprb.2: marker via orthology, IEA based on Qdpr (Rno)
- qdprb.4: marker via orthology, IEA based on Qdpr (Rno)
- rad51: implicated via orthology, IEA based on Rad51 (Rno)
- rag1: implicated via orthology, IEA based on Rag1 (Rno)
- ramp2: implicated via orthology, IEA based on RAMP2 (Hsa) | marker via orthology, IEA based on RAMP2 (Hsa), Ramp2 (Rno)
- rasgrp3: implicated via orthology, IEA based on RASGRP3 (Hsa)
- rbfox2: marker via orthology, IEA based on Rbfox2 (Rno)
- rbp4: marker via orthology, IEA based on RBP4 (Hsa); IEA based on Rbp4 (Rno)
- rela: marker via orthology, IEA based on Rela (Rno)
- ren: marker via orthology, IEA based on Ren (Rno) | implicated via orthology, IEA based on REN (Hsa), Ren (Rno)
- rffl (ring finger and FYVE-like domain containing E3 ubiquitin protein ligase): marker via orthology, IEA based on Rffl (Rno)
- rgs2: marker via orthology, IEA based on Rgs2 (Rno)
- rgs4: marker via orthology, IEA based on Rgs4 (Rno)
- rgs5a: marker via orthology, IEA based on Rgs5 (Rno)
- rhoaa: marker via orthology, IEA based on Rhoa (Rno)
- rhoab: marker via orthology, IEA based on Rhoa (Rno)
- rhoac: marker via orthology, IEA based on Rhoa (Rno)
- rhoca (ras homolog family member Ca): marker via orthology, IEA based on Rhoa (Rno)
- rhocb: marker via orthology, IEA based on Rhoa (Rno)
- rnls: implicated via orthology, IEA based on RNLS (Hsa)
- rnpep (arginyl aminopeptidase (aminopeptidase B)): implicated via orthology, IEA based on Rnpep (Rno)
- s100b: marker via orthology, IEA based on S100B (Hsa)
- s100p: implicated via orthology, IEA based on KCNMB1 (Hsa), Kcnmb1 (Rno) | marker via orthology, IEA based on Kcnmb1 (Rno)
- s1pr1: implicated via orthology, IEA based on S1pr1 (Rno)
- serpina1: marker via orthology, IEA based on SERPINA1 (Hsa)
- serpina1l: marker via orthology, IEA based on SERPINA1 (Hsa)
- serpine1: implicated via orthology, IEA based on Serpine1 (Rno) | marker via orthology, IEA based on SERPINE1 (Hsa), Serpine1 (Rno)
- serpine2: marker via orthology, IEA based on Serpine2 (Rno)
- serpinf2a: marker via orthology, IEA based on SERPINF2 (Hsa)
- serpinf2b: marker via orthology, IEA based on SERPINF2 (Hsa)
- sgk1: implicated via orthology, IEA based on SGK1 (Hsa)
- sh2b3 (SH2B adaptor protein 3): implicated via orthology, IEA based on Sh2b3 (Rno)
- si:busm1-194e12.8: implicated via orthology, IEA based on HLA-DQA1 (Hsa)
- si:ch211-226m16.2: marker via orthology, IEA based on Chi3l1 (Rno)
- si:dkey-239i20.2: implicated via orthology, IEA based on FMO3 (Hsa)
- si:dkey-239i20.4: implicated via orthology, IEA based on FMO3 (Hsa)
- si:dkey-63b1.1: marker via orthology, IEA based on Bdkrb2 (Rno) | implicated via orthology, IEA based on BDKRB2 (Hsa)
- si:zfos-411a11.2: implicated via orthology, IEA based on CYP2C9 (Hsa) | marker via orthology, IEA based on Cyp2c11 (Rno)
- slc12a2 (solute carrier family 12 member 2): implicated via orthology, IEA based on Slc12a2 (Rno)
- slc12a2l: implicated via orthology, IEA based on Slc12a2 (Rno)
- slc2a1a: marker via orthology, IEA based on Slc2a1 (Rno)
- slc2a3a: marker via orthology, IEA based on Slc2a3 (Rno)
- slc2a3b (solute carrier family 2 member 3b): marker via orthology, IEA based on Slc2a3 (Rno)
- slc4a4a: marker via orthology, IEA based on Slc4a4 (Rno)
- slc4a4b: marker via orthology, IEA based on Slc4a4 (Rno)
- slc5a2: implicated via orthology, IEA based on Slc5a2 (Rno)
- slc6a19a.1: marker via orthology, IEA based on Slc6a19 (Rno)
- slc6a19b: marker via orthology, IEA based on Slc6a19 (Rno)
- slc6a2: implicated via orthology, IEA based on SLC6A2 (Hsa)
- slc6a3: marker via orthology, IEA based on Slc6a3 (Rno)
- slc8a1a: marker via orthology, IEA based on Slc8a1 (Rno) | implicated via orthology, IEA based on SLC8A1 (Hsa)
- slc8a1b: marker via orthology, IEA based on Slc8a1 (Rno) | implicated via orthology, IEA based on SLC8A1 (Hsa)
- slc9a3.1: implicated via orthology, IEA based on Slc9a3 (Rno)
- slc9a3.2 (solute carrier family 9 member A3, tandem duplicate 2): implicated via orthology, IEA based on Slc9a3 (Rno)
- smyhc1: marker via orthology, IEA based on Myh7 (Rno)
- smyhc2: marker via orthology, IEA based on Myh7 (Rno)
- smyhc3: marker via orthology, IEA based on Myh7 (Rno)
- sod1: implicated via orthology, IEA based on SOD1 (Hsa) | marker via orthology, IEA based on SOD1 (Hsa), Sod1 (Rno)
- sod2: implicated via orthology, IEA based on SOD2 (Hsa), Sod2 (Rno)
- sod3a: implicated via orthology, IEA based on Sod3 (Rno)
- sqstm1: marker via orthology, IEA based on Sqstm1 (Rno)
- src: implicated via orthology, IEA based on Src (Rno)
- sst1.1: marker via orthology, IEA based on Sst (Rno)
- tac3a: marker via orthology, IEA based on Tac3 (Rno)
- tacr3a (tachykinin receptor 3a): implicated via orthology, IEA based on Tacr3 (Rno)
- tacr3l: implicated via orthology, IEA based on Tacr3 (Rno)
- tfa: marker via orthology, IEA based on TF (Hsa)
- tgfb1a: marker via orthology, IEA based on TGFB1 (Hsa), Tgfb1 (Rno) | implicated via orthology, IEA based on Tgfb1 (Rno)
- tgfb1b: marker via orthology, IEA based on TGFB1 (Hsa)
- tgfb3: implicated via orthology, IEA based on TGFB3 (Hsa)
- th: marker via orthology, IEA based on Th (Rno) | implicated via orthology, IEA based on TH (Hsa)
- thbd: marker via orthology, IEA based on THBD (Hsa), Thbd (Rno)
- timd4: marker via orthology, IEA based on Havcr1 (Rno)
- tjp2a: marker via orthology, IEA based on Tjp2 (Rno)
- tnfa: implicated via orthology, IEA based on LTA (Hsa), TNF (Hsa), Tnf (Rno) | marker via orthology, IEA based on Tnf (Rno)
- tnfb: implicated via orthology, IEA based on LTA (Hsa), TNF (Hsa)
- tnfrsf11b: marker via orthology, IEA based on TNFRSF11B (Hsa)
- tph2: implicated via orthology, IEA based on Tph2 (Rno)
- trh: implicated via orthology, IEA based on Trh (Rno)
- trhra: implicated via orthology, IEA based on TRHR (Hsa)
- trhrb: implicated via orthology, IEA based on TRHR (Hsa)
- ucn1: marker via orthology, IEA based on UCN (Hsa)
- ucn3l: implicated via orthology, IEA based on UCN2 (Hsa)
- ucp1: implicated via orthology, IEA based on UCP1 (Hsa)
- ucp2: implicated via orthology, IEA based on UCP2 (Hsa), Ucp2 (Rno)
- ucp3: marker via orthology, IEA based on Ucp3 (Rno)
- ugcg: marker via orthology, IEA based on Ugcg (Rno)
- uts2a: marker via orthology, IEA based on UTS2 (Hsa) | implicated via orthology, IEA based on Uts2 (Rno)
- uts2b: implicated via orthology, IEA based on Uts2 (Rno) | marker via orthology, IEA based on UTS2 (Hsa)
- vcam1a: marker via orthology, IEA based on VCAM1 (Hsa)
- vcam1b: marker via orthology, IEA based on VCAM1 (Hsa), Vcam1 (Rno) | implicated via orthology, IEA based on Vcam1 (Rno)
- vegfaa: implicated via orthology, IEA based on VEGFA (Hsa)
- vegfab: implicated via orthology, IEA based on VEGFA (Hsa)
- vhl: implicated via orthology, IEA based on VHL (Hsa)
- vhll (von Hippel-Lindau tumor suppressor like): implicated via orthology, IEA based on VHL (Hsa)
- vwf: marker via orthology, IEA based on Vwf (Rno)
- wnk1a: implicated via orthology, IEA based on WNK1 (Hsa)
- wnk1b: implicated via orthology, IEA based on WNK1 (Hsa)
- wnk4a: implicated via orthology, IEA based on WNK4 (Hsa), Wnk4 (Rno)
- wnk4b: implicated via orthology, IEA based on WNK4 (Hsa)
- xdh: implicated via orthology, IEA based on XDH (Hsa)
- xrcc1 (X-ray repair complementing 1): implicated via orthology, IEA based on XRCC1 (Hsa)
- xrcc3: implicated via orthology, IEA based on XRCC3 (Hsa)
- ywhabl: marker via orthology, IEA based on Ywhaz (Rno)
- ywhaqa: marker via orthology, IEA based on Ywhaz (Rno)
- ywhaqb: marker via orthology, IEA based on Ywhaz (Rno)
- zgc:113828: marker via orthology, IEA based on SERPINA1 (Hsa)
- zgc:123107: implicated via orthology, IEA based on HLA-DQA1 (Hsa)
- zgc:153704: marker via orthology, IEA based on PTGDS (Hsa)
- zgc:153993 (zgc:153993): marker via orthology, IEA based on Bax (Rno)
- zgc:171740: marker via orthology, IEA based on Rffl (Rno)
- zmp:0000001138: marker via orthology, IEA based on B2M (Hsa)

Identifier: DOID:10763
Synonyms: high blood pressure; high blood pressures; HTN; hyperpiesia; vascular hypertensive disorder
Parent terms: is a artery disease
Child terms with annotated genes: hypertension and brachydactyly syndrome (1); malignant hypertension (7); essential hypertension (43); secondary hypertension (88); hypertensive retinopathy (6); pulmonary hypertension (339); Pregnancy-Induced Hypertension (181)
